Disease: Abnormal social behavior
Species: Homo sapiens
Database: DisGeNET, all sources
UMLS: C4021087
Class: Finding

Score 0.1 to 0.3 (19):
- APP (amyloid beta precursor protein)
- ARSA (arylsulfatase A)
- GABRA1 (gamma-aminobutyric acid type A receptor subunit alpha1)
- GABRB3 (gamma-aminobutyric acid type A receptor subunit beta3)
- GABRG2 (gamma-aminobutyric acid type A receptor subunit gamma2)
- PSAP (prosaposin)
- PSEN1 (presenilin 1)
- PSEN2 (presenilin 2)
- SLC2A1 (solute carrier family 2 member 1)
- SORL1 (sortilin related receptor 1)
- JRK (Jrk helix-turn-helix protein)
- CACNA1H (calcium voltage-gated channel subunit alpha1 H)
- MED12 (mediator complex subunit 12)
- ABCA7 (ATP binding cassette subfamily A member 7)
- TOMM40 (translocase of outer mitochondrial membrane 40)
- EBP (EBP cholestenol delta-isomerase)
- CAMTA1 (calmodulin binding transcription activator 1)
- TREM2 (triggering receptor expressed on myeloid cells 2)
- PCDH19 (protocadherin 19)
